Gene set: Mixed Salivary Gland Tumor
Species: Homo sapiens
Database: Enrichr library DisGeNET
Set type: genes associated with a disease
Resource: https://www.disgenet.org

Genes (104):
- ALCAM (activated leukocyte cell adhesion molecule)
- ANPEP (alanyl aminopeptidase, membrane)
- AR (androgen receptor)
- ARHGAP24 (Rho GTPase activating protein 24)
- B3GAT1 (beta-1,3-glucuronyltransferase 1)
- BAX (BCL2 associated X, apoptosis regulator)
- BCL2 (BCL2 apoptosis regulator)
- BGLAP (bone gamma-carboxyglutamate protein)
- BMP2 (bone morphogenetic protein 2)
- BMP7 (bone morphogenetic protein 7)
- CASP3 (caspase 3)
- CCNA2 (cyclin A2)
- CCND1 (cyclin D1)
- CD24 (CD24 molecule)
- CD44 (CD44 molecule (IN blood group))
- CDH11 (cadherin 11)
- CDK4 (cyclin dependent kinase 4)
- CDKN2A (cyclin dependent kinase inhibitor 2A)
- CENPF (centromere protein F)
- CHCHD7 (coiled-coil-helix-coiled-coil-helix domain containing 7)
- CNMD (chondromodulin)
- CRTC1 (CREB regulated transcription coactivator 1)
- CRTC3 (CREB regulated transcription coactivator 3)
- CTNNB1 (catenin beta 1)
- DAPK1 (death associated protein kinase 1)
- DDIT3 (DNA damage inducible transcript 3)
- DEFA1 (defensin alpha 1)
- DEFA1A3 (defensin alpha 1 and alpha 3, variable copy number locus)
- DEFA1B (defensin alpha 1B)
- DEFA4 (defensin alpha 4)
- EGFR (epidermal growth factor receptor)
- EIF4E (eukaryotic translation initiation factor 4E)
- ENG (endoglin)
- ERBB2 (erb-b2 receptor tyrosine kinase 2)
- ETV6 (ETS variant transcription factor 6)
- FBXW11 (F-box and WD repeat domain containing 11)
- FGFR2 (fibroblast growth factor receptor 2)
- FLT1 (fms related receptor tyrosine kinase 1)
- FPR2 (formyl peptide receptor 2)
- FSCN1 (fascin actin-bundling protein 1)
- FSD1 (fibronectin type III and SPRY domain containing 1)
- GDF5 (growth differentiation factor 5)
- GFAP (glial fibrillary acidic protein)
- GUCA2A (guanylate cyclase activator 2A)
- HIF1A (hypoxia inducible factor 1 subunit alpha)
- HMGA2 (high mobility group AT-hook 2)
- HMSD (histocompatibility minor serpin domain containing)
- HRAS (HRas proto-oncogene, GTPase)
- HSPB1 (heat shock protein family B (small) member 1)
- HSPB2 (heat shock protein family B (small) member 2)
- HSPB3 (heat shock protein family B (small) member 3)
- IFNG (interferon gamma)
- IGF2 (insulin like growth factor 2)
- IL6 (interleukin 6)
- ING1 (inhibitor of growth family member 1)
- JAK2 (Janus kinase 2)
- KDR (kinase insert domain receptor)
- KRAS (KRas proto-oncogene, GTPase)
- LEP (leptin)
- LIFR (LIF receptor subunit alpha)
- LRPAP1 (LDL receptor related protein associated protein 1)
- LUM (lumican)
- MAML2 (mastermind like transcriptional coactivator 2)
- MDM2 (MDM2 proto-oncogene)
- MGMT (O-6-methylguanine-DNA methyltransferase)
- MME (membrane metalloendopeptidase)
- MMP9 (matrix metallopeptidase 9)
- MOS (MOS proto-oncogene, serine/threonine kinase)
- MT-CO2 (mitochondrially encoded cytochrome c oxidase II)
- MYB (MYB proto-oncogene, transcription factor)
- MYBL1 (MYB proto-oncogene like 1)
- NCOA1 (nuclear receptor coactivator 1)
- NCOR1 (nuclear receptor corepressor 1)
- NFIB (nuclear factor I B)
- NFKB1 (nuclear factor kappa B subunit 1)
- NLRP3 (NLR family pyrin domain containing 3)
- NTRK3 (neurotrophic receptor tyrosine kinase 3)
- PCNA (proliferating cell nuclear antigen)
- PDGFA (platelet derived growth factor subunit A)
- PDGFRA (platelet derived growth factor receptor alpha)
- PIK3CA (phosphatidylinositol-4,5-bisphosphate 3-kinase catalytic subunit alpha)
- PLAG1 (PLAG1 zinc finger)
- PLAGL2 (PLAG1 like zinc finger 2)
- PRDX1 (peroxiredoxin 1)
- PTEN (phosphatase and tensin homolog)
- PTGS2 (prostaglandin-endoperoxide synthase 2)
- RASSF1 (Ras association domain family member 1)
- RUNX3 (RUNX family transcription factor 3)
- S100A1 (S100 calcium binding protein A1)
- S100B (S100 calcium binding protein B)
- SRC (SRC proto-oncogene, non-receptor tyrosine kinase)
- STAT3 (signal transducer and activator of transcription 3)
- TBX5 (T-box transcription factor 5)
- TERT (telomerase reverse transcriptase)
- TIMP2 (TIMP metallopeptidase inhibitor 2)
- TNXB (tenascin XB)
- TP53 (tumor protein p53)
- TP73 (tumor protein p73)
- TRIM27 (tripartite motif containing 27)
- TYK2 (tyrosine kinase 2)
- TYMS (thymidylate synthetase)
- VEGFA (vascular endothelial growth factor A)
- WIF1 (Wnt inhibitory factor 1)
- XYLT2 (xylosyltransferase 2)
